# Failure to elevate ammonia on ischemic exercise

Organism: Homo sapiens
Source: Human Phenotype Ontology gene annotations

Normal subjects display an increase in the concentration of ammonia in the blood following an ischemic exercise test. This term refers to an increase in ammonia that is below the lower limit of normal.

Genes with this phenotype in their diseases (1):
- PYGM (glycogen phosphorylase, muscle associated): glycogen storage disease V (OMIM:232600, 3/3)

Identifier: HP:6000320
Parent terms: is a Abnormal cardiovascular system physiology
